Gene list: TG(18:1(11Z)/18:0/20:2n6)
Species: Homo sapiens
Database: Harmonizome dataset HMDB Metabolites of Enzymes
Link: http://www.hmdb.ca/metabolites/HMDB49143
Set type: metabolite
Association: protein-metabolite associations by manual literature curation
Measurement: association by literature curation

Genes (34):
- APOA1 (apolipoprotein A1)
- APOA4 (apolipoprotein A4)
- APOA5 (apolipoprotein A5)
- APOB (apolipoprotein B)
- APOC3 (apolipoprotein C3)
- APOE (apolipoprotein E)
- CD36 (CD36 molecule (CD36 blood group))
- CEL (carboxyl ester lipase)
- CES1 (carboxylesterase 1)
- CETP (cholesteryl ester transfer protein)
- CPT1A (carnitine palmitoyltransferase 1A)
- CPT1B (carnitine palmitoyltransferase 1B)
- CPT2 (carnitine palmitoyltransferase 2)
- DGAT1 (diacylglycerol O-acyltransferase 1)
- DGAT2 (diacylglycerol O-acyltransferase 2)
- LIPA (lipase A, lysosomal acid type)
- LIPC (lipase C, hepatic type)
- LIPE (lipase E, hormone sensitive type)
- LIPF (lipase F, gastric type)
- LIPG (lipase G, endothelial type)
- LPL (lipoprotein lipase)
- MGLL (monoglyceride lipase)
- MOGAT1 (monoacylglycerol O-acyltransferase 1)
- MOGAT2 (monoacylglycerol O-acyltransferase 2)
- MOGAT3 (monoacylglycerol O-acyltransferase 3)
- MTTP (microsomal triglyceride transfer protein)
- P4HB (prolyl 4-hydroxylase subunit beta)
- PLB1 (phospholipase B1)
- PNLIP (pancreatic lipase)
- PNLIPRP1 (pancreatic lipase related protein 1)
- PNLIPRP2 (pancreatic lipase related protein 2 (gene/pseudogene))
- PNPLA3 (patatin like domain 3, 1-acylglycerol-3-phosphate O-acyltransferase)
- PNPLA4 (patatin like domain 4, phospholipase and triacylglycerol lipase)
- SLC27A1 (solute carrier family 27 member 1)
